# TG(22:0/24:0/20:3n6)

Organism: Homo sapiens
Source: Harmonizome dataset HMDB Metabolites of Enzymes
Set type: metabolite
Association: protein-metabolite associations by manual literature curation
Measurement: association by literature curation

Genes (34):
- PNPLA4 (patatin like domain 4, phospholipase and triacylglycerol lipase)
- CPT1B (carnitine palmitoyltransferase 1B)
- CPT1A (carnitine palmitoyltransferase 1A)
- MTTP (microsomal triglyceride transfer protein)
- LIPF (lipase F, gastric type)
- DGAT2 (diacylglycerol O-acyltransferase 2)
- LIPG (lipase G, endothelial type)
- PLB1 (phospholipase B1)
- LIPC (lipase C, hepatic type)
- CES1 (carboxylesterase 1)
- MOGAT1 (monoacylglycerol O-acyltransferase 1)
- APOC3 (apolipoprotein C3)
- LPL (lipoprotein lipase)
- DGAT1 (diacylglycerol O-acyltransferase 1)
- CEL (carboxyl ester lipase)
- SLC27A1 (solute carrier family 27 member 1)
- APOA4 (apolipoprotein A4)
- PNLIPRP1 (pancreatic lipase related protein 1)
- LIPE (lipase E, hormone sensitive type)
- CETP (cholesteryl ester transfer protein)
- MGLL (monoglyceride lipase)
- P4HB (prolyl 4-hydroxylase subunit beta)
- APOE (apolipoprotein E)
- APOA1 (apolipoprotein A1)
- PNPLA3 (patatin like domain 3, 1-acylglycerol-3-phosphate O-acyltransferase)
- PNLIPRP2 (pancreatic lipase related protein 2 (gene/pseudogene))
- APOA5 (apolipoprotein A5)
- APOB (apolipoprotein B)
- CPT2 (carnitine palmitoyltransferase 2)
- LIPA (lipase A, lysosomal acid type)
- MOGAT2 (monoacylglycerol O-acyltransferase 2)
- CD36 (CD36 molecule (CD36 blood group))
- MOGAT3 (monoacylglycerol O-acyltransferase 3)
- PNLIP (pancreatic lipase)

Link: http://www.hmdb.ca/metabolites/HMDB46419
